Phenotype: abolished double-strand break repair via homologous recombination
Species: Schizosaccharomyces pombe
Database: PomBase single-locus phenotype annotations
Description: A cellular process phenotype observed in the vegetative growth phase of the life cycle in which double-strand break repair via homologous recombination does not occur.
Identifier: FYPO:0005399
Synonyms: abolished double-strand break repair via homologous recombination during vegetative growth; double-strand break repair via homologous recombination abolished
Parent terms: is a abnormal double-strand break repair during vegetative growth

Genes whose perturbation gives this phenotype (1):
- rad51 (RecA family recombinase RAD51): rad51delta (deletion, reporter gene assay) PMID:17936710
